GO term: negative regulation of oxidative stress-induced intrinsic apoptotic signaling pathway
Species: Xenopus tropicalis
Database: Gene Ontology annotations
Description: Any process that stops, prevents or reduces the frequency, rate or extent of an oxidative stress-induced intrinsic apoptotic signaling pathway.
Identifier: GO:1902176
Synonyms: down regulation of intrinsic apoptotic signaling pathway in response to oxidative stress; down-regulation of intrinsic apoptotic signaling pathway in response to oxidative stress; downregulation of intrinsic apoptotic signaling pathway in response to oxidative stress; negative regulation of intrinsic apoptotic signaling pathway in response to oxidative stress
Parent terms: is a regulation of oxidative stress-induced intrinsic apoptotic signaling pathway; is a negative regulation of intrinsic apoptotic signaling pathway
Regulates: negatively regulates intrinsic apoptotic signaling pathway in response to oxidative stress
Aspect: biological process
Evidence codes: IBA biological aspect of ancestor

Genes annotated directly (1):
- nme5 (NME/NM23 family member 5): involved in, IBA
